# SPIRAMIDE

Organism: Homo sapiens
Source: DGIdb

Targets (6):
- CYP2D6 (cytochrome P450 family 2 subfamily D member 6 (gene/pseudogene)): DTC
- AR (androgen receptor): DTC
- HTR2A (5-hydroxytryptamine receptor 2A): inhibitor; GuideToPharmacology
- HTR2B (5-hydroxytryptamine receptor 2B): inhibitor; GuideToPharmacology
- NFE2L2 (NFE2 like bZIP transcription factor 2): DTC
- HTR2C (5-hydroxytryptamine receptor 2C): inhibitor; GuideToPharmacology
